Organism: Drosophila melanogaster
Source: Alliance of Genome Resources disease annotations

Associated genes (1):
- inc (insomniac): implicated, CEA (P{UAS-inc.R135H.MYC}unspecified) PMID:39841692

Further genes annotated to more specific terms (2):
- SK (small conductance calcium-activated potassium channel)
- Scgalpha (Sarcoglycan alpha)

Disease: myoclonic dystonia
A dystonia that is characterized by myoclonic jerks affecting mostly proximal muscles and dystonia, usually torticollis or writer's cramp, that typically responds to alcohol and has onset in the first or second decade of life.
Identifier: DOID:0090033
Synonyms: alcohol-responsive dystonia; hereditary essential myoclonus; myoclonus-dystonia; myoclonus-dystonia syndrome
Parent terms: is a dystonia
Child terms with annotated genes: myoclonic dystonia 34 (1); myoclonic dystonia 11 (1); myoclonic dystonia 26 (1)
